microRNA set: Breast Neoplasms
Species: Rattus norvegicus
Database: miEAA, miRWalk Diseases mature

microRNAs (2):
rno-miR-200c-3p, rno-miR-335
